# 3',5'-cyclic-amp phosphodiesterase activity

Organism: Homo sapiens
Source: Harmonizome dataset GO Molecular Function Annotations 2015
Set type: molecular function

Catalysis of the reaction: adenosine 3',5'-cyclic phosphate + H2O = adenosine 5'-phosphate. (Gene Ontology, GO_0004115)

Genes (11):
PDE1A, PDE1B, PDE3A, PDE4A, PDE4B, PDE4C, PDE4D, PDE7A, PDE7B, PDE8A, PDE8B

Link: http://amigo.geneontology.org/amigo/term/GO:0004115
